Organism: Mus musculus
Source: DIANA-TarBase v9 (part 1 of 2)

Targets supported by HITS-CLIP (4444):
Slc16a10, Ggta1, Slco1a1, Atxn7, Phf12, Mboat2, Zfp322a, Mrpl17, Sigmar1, Med23, Saal1, Akap13, Matr3, Mtmr12, Tubgcp6, Rtn4rl1, 2700049A03Rik, Gas2l3, Tfr2, Abhd17b, Cpox, Atp2b1, Hmgcr, Kxd1, Art2b,
Tcf25, Mospd2, Tubgcp3, Pcca, Slc25a30, Cdc50a, Wdr3, Nucb1, Tbx21, Ncapg2, Cct8, Stx16, Krit1, Tmcc3, Phf10, Pdgfra, Pcbd1, Hadha, Acy1, Egfr, Bbip1, Fuca2, Stx18, Tarbp1, Eed,
Nipsnap2, F2r, Rab6a, Tdrd7, Copg1, Nlgn2, Arhgef12, Ppp3cc, Wdr26, Mpdu1, Ncaph, Entpd6, Txnl1, H2-Q10, Tdo2, Erbin, Galnt6, Stx4a, Rnf213, Cox4i1, Golm2, Dgkd, Dhrs7, Ubp1, Arhgap35,
Fkbp3, Myo18a, Rabgap1l, Dgka, Kif21b, Picalm, Ufd1, Zfp763, Dync1h1, Blmh, Impa2, Sugp1, Tbc1d15, Cap1, Nmt2, Mboat1, Tnks2, Atp13a3, Kng2, Haus7, Utp25, Atp9b, D16Ertd472e, Itch, Wdr20,
Msh6, Elf2, Atf2, Bcl9, Dusp8, Mbd5, Pigq, Nudt16l1, Cspp1, Zfp455, Zfp568, Vim, Pi4k2b, Zfp831, Zmynd8, Sdad1, Ccni, Tardbp, Cpsf6, Rpa1, Glrx2, Slc45a4, Tat, Hnrnpk, Grsf1,
Acadsb, Atrx, Slc13a3, Usp47, Dmap1, Gfi1, Zfp626, Pgm1, Celf1, Pkn2, Myo5a, Ikbip, Prkacb, Maml1, Notch2, 2310022B05Rik, Six5, Ints12, Hnrnpa0, Mideas, Zfp512, Dcun1d4, Ercc6, Tapt1, Tmod3,
Nab1, Aldh1a1, Heca, C6, Ssr3, Arhgap5, Nfs1, Ptgfrn, Rbsn, Psmc4, Apc, Fnbp1l, Tcp11l2, Atp6v1a, Mgmt, Nmrk1, Usp15, Pfdn4, Tmem33, Zmpste24, Usp9x, Ube2d3, Cd302, Idh3a, Raf1,
Serpinf2, Etv3, Plod3, Hscb, Ppm1g, Ero1a, Atf3, Gstcd, Pcna, Urb2, Ssh1, Arpp19, Parn, Clcc1, Rhbdd1, Lrrc8d, Lif, Septin10, Itga6, Arid5b, Plxna2, Map2, Arid1a, Rad17, Smarcal1,
Terf1, Ubr4, Lpin1, Phactr4, Ccnl1, Nt5c2, Ppid, Mbtps1, Ezh1, Stk40, Aff1, Cfi, Ifngr1, Fam76b, Eif2s3x, Ctdspl2, Myadm, Sumo3, Tjp2, Cox8a, Zcchc24, Bag2, Ankhd1, Vps35, E2f4,
Snrpb2, Zfp623, Aacs, Rabep1, Zfp709, Gm8369, Adam1a, Pde4a, Cdc23, Prpf6, Fbxw11, Nucb2, Lin7c, Larp4, Irf1, Elp1, Tnfsf11, Fech, Primpol, Il12rb2, Skic2, Mrc1, Zfp617, Chmp2b, Cyb5r3,
Cep290, Gucy1a1, Sh3rf1, Manf, Syt11, Phtf2, 4833439L19Rik, Atp1b1, Copg2, Ndst2, Brwd1, Zhx3, Sod2, Slc25a39, Plag1, Psma2, Washc5, Actr2, Tut7, Prps2, Calcrl, Ppp2ca, Insig1, Cyp4v3, Nvl,
Cyc1, Ccl20, Parp1, Pbx2, Bahd1, Pcmt1, Clip1, Gabpb2, Golga7, Rab1a, Spock2, Map3k5, Epas1, Isoc2a, Cope, Nt5c3, Efna1, Hlx, Gopc, Zfp62, Vcam1, Zfp950, Birc6, Zfp830, Ncoa1,
Glyr1, Tent5a, Brd10, Bach2, Stat5a, Gid4, Zfp318, Tnfsf14, Rap1b, Syncrip, Prr3, Fam8a1, Khdc4, Lars2, Lonp1, Arhgef7, Cct6a, Srsf2, Tmem167b, Dennd2c, Zmym5, Fos, Cebpd, Urah, Slfn2,
Slc16a3, Ankrd46, Rnf41, Ifnar1, Gm37240, G6pdx, Mrpl21, B2m, Crebzf, Cdyl2, R3hdm1, Atp2a2, Psd4, Fem1c, 0610030E20Rik, Trappc10, Tmem39a, Syne2, Cse1l, Wdr45, Insr, Mtus1, Zmym4, Mccc2, Dixdc1,
Mcm3, Sap18, Tcf4, Nucleolin, Hdac7, Dennd1c, Zkscan17, Tcf20, Acvr1, Txndc5, Cebpb, Mob1b, Cisd2, Ppih, Proz, Pank1, Zfp408, Armcx5, Gpd1, Gabrb1, Mcts1, Brd3, Hsf2bp, Srcap, BC004004,
Nr4a3, Bcas2, Pex10, Gxylt1, Stmp1, Mynn, Jak3, C1galt1, Zfp266, Txndc15, Bhlhe41, Hectd1, Eif2b2, Ric1, Kcnn2, Zscan29, Itgb5, Rnf20, Utp14b, Mturn, Pfkl, Mov10, Reep1, Pcgf5, Ccnj,
Ndufs8, Rif1, Chst2, Kdr, Atg5, Atl2, Espn, Pcyox1, Usp39, Mindy2, Psmd6, Slc49a4, Slc25a22, Stat5b, Prmt9, Trmt2b, Zfp507, Ide, Ttc3, Arpc4, Hycc1, Psap, Slmap, Hp1bp3, Ptpn12,
Lyst, Nacc1, Gnptg, Man2a1, Fam222b, Pxk, Csnk1d, Cnot6, Hus1, Elmod2, Ldhb, Zfp280b, Ncbp2, Nup107, Tspan14, Etaa1, Gbf1, Vezf1, Hsd17b11, Pak2, Wsb1, Tsg101, Itpa, Fer, Paxip1,
Shoc2, Cd38, Ebna1bp2, Esco1, Prkaca, Kpna3, Hk2, Pex13, Rin2, Eea1, Psmg2, Ap1b1, Mapk8ip3, Anxa2, Abca5, Ift70b, Dynlrb1, Frmd4a, Hnrnpul1, Dmtn, Parg, Zbtb37, Dtwd1, Abca3, Nr4a2,
Chuk, Dhx15, Cfdp1, Rab1b, Apeh, Met, Mettl14, Sfr1, Kat6b, Cops8, Relch, 2310057M21Rik, Coro1b, Fam20b, Stip1, Tspan13, Psmd14, Fam168a, Kras, Exosc10, Cpb2, Aco2, Rap1gds1, Ppat, Cdyl,
Slc30a7, Nrf1, Etv6, Cast, Klhl18, Adcy7, Cxcl1, Mtfr1, Fndc3a, Mbnl1, Eif1, Colgalt1, Ccnd3, C2cd5, Fhip1a, Cndp2, Hrh2, Eif4a2, Ppp3r1, Nisch, Golgb1, Ppard, H2aj, Tor1aip1, Nrxn2,
Ube2g1, Cecr2, Ncf1, Sos1, Apob, Sting1, Anapc10, Chd1, Lrrc59, Zfp609, Cd9, Arhgap27, Mphosph10, Hipk3, Nlrp1b, Sun1, Ifnar2, Dcaf7, Gcat, Manea, Lztfl1, Cyp2c37, Alkbh5, Qser1, Adar,
Dgat2, Creb3l2, Msh2, Cep85l, Ppp1r3b, Sec62, Echs1, Plekha1, Tmed4, Pdia5, C9orf72, Crls1, Hccs, Msrb1, Slc30a9, Agpat3, Vps18, Arrdc1, Pfn2, Abhd18, Fen1, Erap1, Opa1, Osbp, Patz1,
Trappc8, Gria2, Lemd3, Nfia, Relt, Phf20, Sipa1l1, Arhgdia, Wwp1, Tigd2, Lpar6, Smpd1, Klhl7, Mrps14, Npat, Shc4, Ap2a2, Lrrc8c, Scml4, Ap1g1, Ctnna1, Tgfbr1, Ssbp2, Patl1, Dnm1l,
Emb, Atad2, Pptc7, Akt1, Klhl28, Ccdc191, Ccdc50, Xpr1, Arhgap29, Osbpl8, Hs3st3b1, Gins3, Rnf11, Mto1, Gng2, Gsap, Tgfbr2, Gga3, Rhbdf2, Gbp5, Fyb1, Rnf139, Sema4a, Ecpas, Sucla2,
Api5, Tsn, Uqcrfs1, Trim30a, St8sia4, Ggps1, Als2cl, Ppargc1b, Zgpat, Mrps35, Rbm25, Smc1a, Cyp2j5, Pdia4, Oplah, Tmem161b, Gsk3b, Ids, Kdm2b, Hspa4, Grm5, Rpl22, Gtf2b, Marf1, Gak,
Sil1, Abca2, Atp5po, Masp1, Mitd1, Zfp715, Ppil4, Aatf, Srrm1, Stim2, Cep97, Kynu, Brd4, Luzp1, Prkcz, Tiam1, Gtf2e1, Ckap5, Tyms, Slc12a4, Kyat3, Dst, Erc1, Ncoa2, Rnf135,
Ago3, Vps36, Ern1, Evi2, Adam9, Nsg2, Mbtps2, Gprasp1, Ivns1abp, Tmem9b, Homer1, Glud1, Ndufv2, Exoc5, Sptan1, Med6, Fzd3, Pccb, Crem, Acot9, Utp6, Hnrnpdl, Atf6, Thap2, Pex14,
Egr3, Ddx19b, Kiz, Srek1, Polrmt, Dpy19l1, Gpt2, Cd93, Rnf169, Cript, Trrap, Naa30, Zfp217, Lin9, Akr1a1, Oxr1, Depdc5, Dram2, Dapk1, Rora, Zfand5, Itm2b, Kantr, Ice1, Pde7a,
Hgd, Eif5, Sec16a, Gfm2, Atn1, App, Asb1, Cox10, Hipk1, Tmem18, Hbs1l, Tnfrsf8, Fubp3, Capn2, Nelfcd, BC005537, Lmnb1, Ubap2, Paip2b, Rere, Ces1f, Uxs1, Ccpg1, Samd4, Cd69,
Onecut1, Avl9, Ccr7, Nampt, Pgrmc2, Dgkq, Prkci, Zmat3, Eef2k, Abce1, Rdx, H2bc11, mt-Atp6, Stambp, Arl8b, Socs2, Steap4, Ascl1, Vta1, Uroc1, Zfp148, Zdhhc21, Morc3, Taf9, Nfkbiz,
Dhx57, Zdhhc5, Ankle2, Tpm1, Sft2d2, Psph, Rbm48, Mef2a, Nelfb, Nln, Eif2ak1, Adtrp, Aldh18a1, Vps53, Sorl1, Prpf38a, Stau1, Slc25a48, Ddx50, Stard5, Snx14, Ktn1, Mfap3, Rpl8, Zfp280c,
Arel1, Asah1, Akr1d1, Rasl11b, Slc1a2, Nup85, Sfpq, Ctns, Prpf4b, Poc1b, Zdhhc13, Dntt, Srp19, St6gal1, Sptbn2, Phf21a, Dcaf17, Swi5, Klf7, Pcf11, Ogt, Plekhf2, Tpk1, Abhd13, Ugt8a,
Ino80d, Usp7, Btg1, C8b, Canx, Cog1, Tgif2, Setd3, Mrs2, Atat1, Rnf24, Fyco1, Snx16, Tuba1a, Cd84, Paip1, Idh3g, Tlk2, Lrba, Clk2, Atf1, Wiz, Zcchc14, Adrb2, Arhgap19,
Plaa, Tnks, Nsdhl, Ist1, Dr1, Atxn10, Gmip, Mrap, Phlpp2, Fancm, Il1rl2, Tnip1, Drd1, Kctd9, Jmy, Traf6, Gale, Phlpp1, Ythdf1, Chaf1a, Fanci, Tmtc3, Nf2, Myo6, Tmem50b,
Zbed6, Cotl1, Fibp, Nek7, H2-D1, Aagab, Atl3, Riok1, Capg, Reln, Eppk1, Fbxo9, Gltp, Ccdc90b, Phf14, Sds, Mettl28, Hyal1, Gpam, Eloa, Klf12, Tfap4, Mapk1ip1l, Qrich1, Ddx24,
Gja1, Gpm6a, Vezt, Tnfrsf11b, Csnk1g3, Tob1, Rgs5, Capn10, Pdlim5, Usp37, Fam193b, Nnat, Tbp, Parva, Sec11c, Eif4h, Atxn7l3, Pitpnm2, Rarg, Bclaf1, Kif2a, Akr1c19, Clns1a, Strn3, Med27,
Ripk1, Gab2, Tpcn1, Gnai3, Rnf38, Lrp12, Commd6, Snhg11, Cntrl, Plin5, mt-Nd5, Dennd6a, Ptpn11, Rabggtb, Dnajb12, Impa1, Gltpd2, P2ry10, Slitrk1, Ap2b1, Trim24, Hace1, Zkscan3, Phf3, Map4,
Agtr1a, Anp32a, Slc46a3, Yipf5, Usp1, Lipe, Tpm3, Taf1, Scyl3, Pola1, Tnfrsf9, Ccdc47, Tax1bp1, Suz12, Tbc1d2b, Gpatch2, Zdhhc7, Pdhb, Etnk1, Derl2, Psmd8, Atf4, Slc16a12, Psme3, Zc3h18,
Ptk2b, Erlin1, Sash3, Itsn2, Gpkow, Fiz1, Sec24c, Gm20547, Heatr5b, Hapstr1, Ncf4, Map1b, Asl, Dck, Jup, Tspyl2, Nsf, Adgrg6, Appl1, Mrps21, Smad3, Tdrp, Smarca2, Ankrd40, Parp8,
Slc46a1, Bcl2l13, Wbp2, Iqce, Dctn2, Rgs19, Eef1akmt2, Npr2, Ube2j1, Scrib, Rnf6, Cnot2, Macir, Zfp36l1, Strn4, Gprasp2, Ube2l3, Sh3glb1, Trpc3, Ikzf1, Dync1li1, Fez2, Gpnmb, Tshz1, Zfp260,
Kdsr, Apaf1, Plp1, Nr2c2, Mrpl54, Hmg20b, Syk, Gcnt1, Zfp101, Suco, Irf2bp2, Spast, Chd8, Hmgcs1, Smg7, Bcor, Bzw1, Cers2, Pdpk1, Prim2, Rbbp6, Srp14, Ankrd44, Zfp326, Sec16b,
Atxn2l, Map4k4, Nlrp3, Fetub, Trmt5, Tmem64, Rnf146, Nap1l4, Ago1, Emc7, Tlcd1, Sf3b2, Ctsb, Cfap418, Mllt3, Rev1, Acvr1b, Wnk1, Ndst1, Supt6, H2bc18, Polg, Mrtfa, Agxt2, Gnpda2,
Thoc2, Sp140, Wdr33, Herc3, Zfp943, Poll, Rack1, Pnpo, Akap11, Scyl1, Marchf7, Ddx23, P4hb, Parp4, Tfpi2, Bltp2, Atrnl1, Xpo4, Dhx38, Zbtb49, Pip4k2a, Sp100, Eps15, Per1, Ap3d1,
Selenof, Zdhhc18, 1700123O20Rik, Hjurp, Cep19, Sytl1, Nherf1, Sorbs3, Ston2, Uba6, M6pr, Gramd4, Mllt6, Ercc3, Tfg, Gtf2h1, Ifi47, Ddx17, Shmt1, Itfg1, Iws1, Coq10b, Crybg2, Psrc1, Copa,
Tgoln1, Siah1b, Sirt1, Trim14, Ephx2, Tcp1, Ubqln2, Trdmt1, Trim25, Bloc1s5, Nrp2, Itga5, Jak2, Foxp1, Pemt, Fnip1, Nrp1, Tanc1, Tbpl1, Samd8, Clasp2, Rpp30, Tasor, Adnp, Ginm1,
Albfm1, Psma1, Ms4a6d, Anp32e, Sack1h, Septin9, Spred1, Pitpnm1, Prpf40a, Gzmb, Pgrmc1, Gpalpp1, Wdfy3, Mrpl3, Marchf5, Sar1a, Tbc1d17, Jazf1, Rabgap1, Eif2ak4, Sertad2, Prrc2c, Niban1, Dhrs1, Ankrd13a,
Tmtc4, Rnf216, Plcl2, Alas2, Zfp397, Ncor2, Tbc1d30, Slfn9, Grk6, Umps, Chd3, Pik3r1, Vps28, Gm35315, Epha4, Smurf1, Rnf19a, Ctsd, Tlr7, Mid2, Zmym2, Brd7, Zrsr1, Mllt10, Ahnak,
Nup98, Rnf181, Rc3h2, Thoc1, Shprh, Ywhaz, Casp8ap2, B3gnt2, Gigyf2, Grpel2, Wasf1, Dnajb4, Araf, Cdk19, Ulk2, Tnfrsf1b, Cd99l2, Me2, Dnajc3, Adgrl1, Senp7, Ik, Hspa9, Osgin2, Rpn2,
Gm17190, Kdm6a, Alyref2, Ip6k2, Ints7, Arl6ip1, Gab1, Mob4, Serpinb8, Smad2, Msl1, Rnf145, Ulk3, Tex2, Vapa, Nlrx1, Rtn3, Orai1, St8sia1, Psmf1, Slf2, Elavl1, Smarcad1, Gabpa, Cps1,
Naa15, Aldoc, Socs3, Lpcat2, Zyx, B4gat1, Sec31a, Stag3, Smchd1, Asap1, Nup155, Dpp9, Zfand6, Acvr2a, Pa2g4, Tars1, Secisbp2l, Tiparp, Nipbl, Igsf23, Ptbp2, Zbtb43, Trp53inp1, Suv39h2, Aldh8a1,
Osgin1, Hspa14, Magee1, Kcnj2, Eprs1, Pdcd1lg2, Pigm, Ldha, Ccr2, Tpr, Ibtk, Lrat, Nbeal2, Brpf3, Gramd2b, Cpeb4, Rel, Lamc1, Zcchc3, Arl6ip6, D030056L22Rik, Lbhd1, Zyg11b, Gbp9, Ccdc166,
Slc41a2, Grpel1, Mgme1, Mbd1, Tsc22d2, Abcb7, Slc16a1, Scyl2, Cep120, Chmp6, Ndufaf7, Washc2, Zer1, Atg101, Zfp652, Tbc1d9b, Dynlt2b, Haus3, Pros1, Pskh1, Lca5, Eif3i, Cstf2, Lrpap1, Txndc12,
Llgl1, Tada3, Pdxk, Ogdh, Rps6kb1, Ppara, Anapc4, Il4ra, Ankrd50, Tmem170b, Gbp4, Mycbp2, N4bp2l1, Depdc7, Cops6, Trim44, Cnot7, Csf1r, Trim56, Fyn, Mob2, Zmym3, Sel1l, Rhot1, Aff3,
Gpd1l, Gimap4, Map3k12, Cep20, Jade1, Ylpm1, Socs6, Med18, Plekho2, Nmd3, Slc35d2, Josd1, Rbm33, Habp2, Limk2, Ubl3, Plekha3, Atp1b2, Ocrl, Cops4, Zfr, Nckap1l, Cul1, Ssh2, Hmbox1,
Rsbn1, Ptprd, Pakap, Wdfy4, Uba5, Rbm47, Atrn, Setx, Bud13, Pja2, Nup93, Tmem65, Atosa, Chpt1, Oga, Crim1, Paxbp1, Sec63, Prkar1a, Cd48, Smyd3, Sox5, Iars1, Ado, Gtf3c2,
Ifit1, Fga, Tango6, Kalrn, P2ry6, Plxnb1, Nptn, Ubap1, Itpr2, Usp28, Wdr41, Fhip2a, Arl4a, Dgkz, Adgrg1, Cnp, Snrnp70, Ano10, Rragd, Akap12, Adipor1, Cysltr1, Kcnt1, Vps11, Ankfy1,
Uqcc5, Utp20, Itpripl2, Smox, Exosc8, Lax1, Rps6ka5, C1ra, Pnisr, Pde3b, Mkln1, Negr1, Lims1, Pacs2, Gls, Ddx46, Asgr1, Ppp1r21, Otud7b, Tcea3, Spen, Mepce, Rapgef6, Gm5089, Fubp1,
Hsp90ab1, Ash2l, Stk35, Cebpg, Fnta, Capn7, Hps1, Golph3l, Prpf8, Utrn, Lysmd3, Polr3f, Ints8, Gna13, Plcb2, Naa25, Mprip, Hivep1, Slc25a3, Cdc37l1, Mapkbp1, Xrn2, Ap1ar, Nucks1, Ppm1k,
Sptlc2, Tprkb, Galk2, Cnot4, Gimap1, Fxr1, Atxn3, Lss, Smc4, Macroh2a1, Myo1f, Mnat1, Denr, Mbnl2, Sell, Mia2, Ryr2, Rpl7l1, Bscl2, Cul3, Gng12, Tent4a, Setd1a, Atg2b, Nol4l,
Nek9, Dnajc13, Pgap1, Brd9, Dnajc16, Golga3, Caprin1, Map2k1, Lats1, Pcbp2, Agpat1, Srsf3, Birc2, Mims2, Tedc1, Pds5b, Madd, Cul2, Cdan1, Rab11fip2, Prdm9, Asb3, Snrpd1, Sidt2, Map3k2,
Zmynd11, Pcdhgc3, Zfp335, Iqgap2, Imp3, Zfp53, Tlr13, Hook1, Csad, Tbc1d1, H3c11, Phf20l1, Ehmt2, Pacsin2, Ubl4a, Erg, H2bc14, Clic1, H4c9, Pisd, Ppp6r3, Hs2st1, Cox5b, Zfp871, Scai,
Stub1, Fam91a1, Mtln, Fermt2, Pde10a, Il16, Pdcd10, Rab4b, Psmd11, Spopl, Ttf1, Ugt3a1, Taf3, Plagl2, Tgs1, Serpind1, Pik3r5, Aifm1, Dctn3, Morn1, Ryk, Tiam2, Mmp24os1, Reep5, Dhrs7l,
Tet2, Zcchc8, Snx9, Sypl1, Cdkn2aip, Myg1, Cdca4, Nfam1, Prr14l, Elmo1, Hprt1, Pon2, Mindy3, Atp7a, Dennd1b, Spry4, Baz2b, Alb, Atp11c, Nxpe3, Got1, Srsf1, Fgf2, Cd28, Osbpl2,
Arid4b, Rnf2, Klhl15, Kdm5a, Rnmt, Glis2, Mat1a, Slc1a3, Luc7l2, Kpna4, Mpeg1, Tmem135, Sh2d2a, Mtch1, Tmpo, Dpp10, Rigi, Fhod1, Il2rb, Herc6, Zbtb7a, Yap1, Ssb, Dmd, Ddx42,
Dock2, Foxj3, Ddx19a, Snx3, Trappc11, Swap70, Chp1, Metap2, Naa16, Taf5l, Nup160, A430033K04Rik, Pik3c3, Slc39a14, Zbtb44, Iyd, Trim8, Slc5a6, Csk, Mlxip, Ak4, Dnaaf10, Zfp646, Ank2, Lcorl,
Eif3f, Med14, Slc35a1, 4930523C07Rik, Mat2a, Itih4, Glipr1, Mpp1, 2510039O18Rik, Stxbp3, Mical2, Neurog2, Stag2, Enpp4, Csf2rb, U2surp, Taf5, Aplp1, Sall2, Sin3b, Hic2, Stab2, Chst14, Slc39a3, Pid1,
Wdr7, Slc71a2, Pgm2, Alg5, Lrp6, Trpc4ap, Ldb1, Gzf1, Prune1, Fancd2, Ptpn4, Ehd3, Ca3, Otud4, Laptm4a, Sec23a, Mthfd1l, Polr1a, Ets1, Zfp866, Creb1, Fkbp4, Vps50, Il21, Skida1,
Ganab, Zc3h7a, Cnnm4, Zfp638, Dhx9, Eif5a, Zfhx4, Cyp2c23, Cbfa2t2, Klf11, Taco1, Gmpr2, Hjv, Malt1, Xpo1, Mau2, Phf8, Cnr2, Dcaf11, Poglut1, Sf3a3, Edc3, Cinp, Neurl3, Srsf7,
Ccng2, Cnst, Dync2h1, Stag1, Pcnx1, Rock2, Atp10a, Mtr, Scly, Pde4b, G6pc1, Dgkg, Uvssa, Rdh7, Ppp1cb, Tceanc, Camkv, Ndufv3, Adm, Galnt3, Dhx58, Nbr1, Man1a2, Adnp2, Pop1,
Sin3a, Bms1, Prkaa1, Tlr6, Pcnt, Kctd13, Tmem129, Rbm3, Ablim3, Mzt1, Polr2m, Mapk14, Ppm1h, Nrdc, Akna, Erp44, Ctr9, Scamp2, Cyp3a13, Smad4, Hadh, H4c11, Zbtb5, Rbm43, Pold3,
Arf4, Gtf2a2, Bltp3b, Tacc3, Tm9sf3, Capzb, Chordc1, Cipc, Hoxa5, Cluh, Actn4, Stt3a, Bet1, Mrps22, Golim4, Usp33, Heatr5a, Cstf3, Alox5ap, Vac14, Farp2, Znrf2, Senp6, Zfp850, Serpinc1,
Plekhm1, Ppp4r3a, Mlh1, Aldh6a1, Dhx33, Acp2, Slc4a7, Elp3, Pcmtd2, Ncapd2, Foxn2, Gramd1c, Gimap8, Bccip, Sppl2a, Sdhb, Cmpk1, Ndufb2, Capsl, Zc3hav1, Cep192, Mysm1, Zswim8, Nsd1, Mxd1,
Med13, Tacc1, Zkscan1, Ust, Sdcbp, Prkcb, Rap2b, Gm45713, Lrwd1, Ptpn2, Gabarapl2, Rabgef1, Ints9, Pycard, Rab3c, Clasp1, Agrn, Stard4, Dhx36, Tlr8, Exoc6, Mavs, Acsl3, Zfp710, Ttll4,
Smarca5, Gatad2b, Arid2, S1pr1, Actb, Lrch3, Ubfd1, Uvrag, Tsc1, Mrps23, Mtx1, Slc2a2, Fgl2, Pmm2, Rffl, Pik3cg, Pabpn1, Cyp20a1, Ndufs3, Sf3b1, Cage1, Eomes, Setd1b, Edc4, Esr1,
Ranbp1, Rsbn1l, Alg10, Hps3, Il6ra, Lrp1, Btbd8, Crkl, Adgre5, Ucp2, Akap8, Dld, Inip, Hexb, Thrsp, Fam114a1, Oxsr1, Cnot6l, Ehhadh, Tnfrsf11a, Tmsb4x, Mydgf, Adk, Lin37, Naip6,
Seh1l, Exosc9, Garre1, Mycbp, Wrn, Psmb6, Stk11, Mrtfb, Pold2, Tada2b, Rnf4, Vldlr, Dpy19l4, Ankib1, Rhobtb1, Ccdc59, Plk2, Trim37, Lman2, Prnp, Ap4b1, Cyp7a1, Dyrk1b, Zfp36, Casp3,
Adam17, Ubr5, Dus1l, Pura, Ppp4r1, Ociad1, Tab3, Raph1, Sgk2, Ctnnal1, Sugt1, Mtch2, Snd1, Rft1, Setd5, Stx12, Cttnbp2nl, Lurap1, Slc31a1, Ubxn6, Fitm2, Resf1, P2rx7, Amz2, Il21r,
Nup88, Thbs1, Neu1, Ddx39b, Mrpl49, Crebl2, Tmem71, Rbm12, Leprotl1, Ncoa3, Abcc1, Fbxo45, Hnrnpu, Tinf2, Crtc2, Cd44, Nts, Card11, Scfd1, Usp48, Pdcl, Cmtm6, Rprd1b, Hyou1, Bicra,
Dnajb5, Ippk, Rimoc1, C3, Dyrk1a, Pikfyve, Trim26, Maf1, Fgg, Psmd3, Pms2, Micu3, Ing3, Snapin, Topbp1, Lmf1, Sema4b, Maml3, Pals1, Ahi1, Gcn1, Man1c1, Rnasel, Ehbp1l1, Acer2,
Jade2, Itgav, Tmem176a, Brms1l, C2cd2, Abcf2, Nol12, Bhmt2, Trap1, Dnaaf9, Gbp2, Prkag1, F13b, Ints6, Xdh, Abcb11, Bcl11a, Trim32, Nfe2l2, Tnfaip8l2, Rrp15, Prrc2b, Cep83, Tbk1, Tppp,
Nudcd1, Sesn3, Peds1, Cdsn, Net1, Mreg, Sytl2, Ttc33, Rad21, Nemp2, Vcpip1, Nck1, Map3k7, Kif20b, Impdh1, Slc25a44, Celf2, Tap2, Slc27a2, Syvn1, Pip4k2b, Dvl3, Zbtb6, Nsd2, Top3a,
Eapp, Sfmbt1, Osbpl1a, Maz, Gtf3c1, Tbc1d16, Gpc4, Dcaf13, Sestd1, Xk, Cr1l, Clip4, Tln1, Nkap, Soat1, Slc30a4, Lrpprc, Pwwp2a, Ptpra, Csgalnact2, Fgf13, Serpina3n, Camk2d, Slc47a1, Ttpa,
Jakmip1, Zbtb20, Atxn1l, Parp14, Slco1b2, Ndufa10, Gprc5a, Csrnp1, Sap130, Lcn2, Itgb8, Twf1, Akap1, Lpl, Gdpd1, Ube4b, Bicd2, Trappc6b, Incenp, Zfp518a, Cdon, Nudt5, Dnajc5, Mxi1, Cd53,
Acox2, Ccdc117, Prkca, Atp2b4, Eeig2, Ttll12, Lrrc42, Mrpl10, Plcg2, Cfap36, Slirp, Pik3ca, Xrn1, Lamp1, Pitpnb, Erlin2, Gosr2, Yrdc, Srp68, Ptpn7, Sub1, Inafm2, Fbxo8, Pdha1, Anapc1,
Cyb5a, Serbp1, Lsm14a, Ap3b1, Maml2, Zfp292, Arid1b, Naa12, Eif3l, Tbck, Mtarc2, Ppp1r7, Ubr2, Dag1, Zfp955a, F2rl2, Cyp2d40, Tmem50a, Flot1, Slc36a4, Uba1, Rrp1b, Asph, Elovl6, Cnot9,
Ube2e1, Fmnl1, Camsap2, Tmem123, Atp6v0e2, Pepd, Cops2, Dclk1, Mfhas1, Ece1, Thumpd3, Crybg3, Fto, Acacb, Desi2, Ctdsp1, H1f2, Zfp39, Dnajc2, Cep68, Errfi1, Ptar1, Pim3, Metap1, Setd7,
Plppr4, Pou2f1, Uba2, Peg3, Abcc4, Zc3h12c, Vat1, Braf, Ppm1d, Fbxo3, Phip, Nras, Xbp1, Ankrd13c, Ipo7, Camk2n1, Grhpr, Rb1cc1, Zfp143, Csnk2a1, Usf3, Cox7a2l, Ormdl2, Vps13b, Siah2,
Adora2a, Kbtbd7, Atp11b, Vmp1, Kat6a, Ldhd, Tagap, Smg1, Pnpla8, Cenpc1, Fkbp1a, Zfp46, Ero1b, Cdip1, Pdcd6ip, Pigg, Fth1, Hba-a1, Cand1, Erp29, Lsm14b, Slc30a6, Son, Adamts6, Galnt7,
Kbtbd4, Fundc1, Arl8a, Rbm26, Kat2b, Slc26a2, Tmem260, Ppp2r2a, Atxn2, 6030458C11Rik, Chfr, Map4k3, Ppp1ca, H4c6, Cep85, Mctp2, Fus, Hdlbp, Med12l, Lars1, Nemf, Jaml, Rfx1, Gc, Sppl2b,
Itpkb, Thbd, Zmym6, Plaat3, Hrg, Vps33a, Zfp110, Nip7, Icos, Acta1, Anxa5, Mbl1, Fastkd5, Azgp1, Agfg1, Sh3gl3, Il2rg, Kcnb1, Pofut1, Ppp3cb, Cnn2, Ndor1, Gria3, Ugcg, Prkcsh,
Marcks, Osgepl1, Slc25a17, Pank4, Stk4, Rpl14, S100a10, Cand2, Pes1, Spart, Commd1, Eif1ax, Nfx1, Maob, Flna, Cacna1e, Gimap9, Kansl1l, Mis18bp1, Dnajb2, Lypla1, Spcs3, Sec24b, Hmgcs2, Chmp1b2,
Med21, Hs3st1, Lpxn, Rnf19b, Isca2, Tlcd4, Dtx3l, Gpr34, Akap10, Ndufb5, Nr4a1, Med24, Edem3, Tbc1d22b, Slco1a4, Nrcam, Ddi2, Stx11, Atp6v1b2, Pld3, Kif13b, Kidins220, Cep57, Ranbp2, Scarb2,
Cdc34, Dab2, Nrip1, Cacna2d3, Gfer, Mef2d, Zfp655, Arl2bp, Apex2, Ankrd27, Adarb1, Anxa1, Zbtb45, Lnx2, Iqsec1, Fastkd3, Clk3, Aimp2, Baz1a, Malsu1, Zfp707, Lbr, Zdhhc12, Acot7, Slc16a2,
Lbh, Daxx, Topors, Tmem87b, Zfp106, Dyrk2, Lipa, Bcl3, Rapgef2, Mex3c, Lcp2, Ndufs4, Zfp770, Pxylp1, Gid8, Galnt2, Ndufa5, Cyp4f14, Abraxas1, Smtnl2, Ddx55, Dennd4b, Usp53, Iffo2, P4ha1,
Zfp27, Ubn2, Kmt2d, Nup153, Mapk1, Rabl6, Atp1a1, Mtrex, Foxo1, Ndrg2, Wdr48, Zfpm1, Rlim, Chn2, Psd3, Gatad2a, Entrep3, Rad50, Ascc3, Gulo, Serpinb6a, Kat8, Knop1, Zfp592, Snx8,
Slc38a2, Slc41a1, F5, Tor4a, Elac2, Coa5, Usf2, Ccdc141, Lpar3, Klf15, Ccdc88c, Gpr88, Ndfip1, Mrpl45, Flt4, Snx17, Mgat1, Tgfbr3, Sacm1l, Med13l, Aph1c, Itgb1, Rab9b, Mgat4a, Fryl,
Uty, Klc2, Uhmk1, Adgra3, Gtf2h2, Pkp4, Uqcr10, Mtf2, Stat4, Sdc4, Prps1l3, Spin1, Pi4ka, Fgd6, Herc2, Pias1, Sltm, Mafb, Tbce, Vangl1, Mrm2, Mga, Cox7a2, Ncbp2as2, Marchf8,
Brd2, Naa50, Nufip2, Skp1, Clcn5, Plce1, Xpo7, Drg2, Gad1, Pitpnc1, Zfp654, Orc2, Proc, Rasgef1b, Lcor, Cited2, Nfil3, Itih2, Tmem128, Klhl24, Trim28, Plxnc1, Tmem164, Dcph1, C2cd3,
Ggnbp2, Pias2, Sppl3, Gm7694, Amacr, Tmem263, Plin2, Nde1, Myh9, Pde1b, Smim15, Cxcl16, Rad54l2, Usp2, Ankrd11, Tmco6, Crat, Tbc1d24, Lnpk, Papola, Ing5, Arf5, Septin2, Bmp2k, Zfp445,
Il18bp, Ndufs1, Ndufs2, Gch1, Plxnb2, Plk4, Uqcrc2, Nfib, Sacs, Fkbp2, Pxdc1, Aff4, Npc1, Prrg1, Rasal3, Adprm, Morf4l2, Cetn3, Vps4b, Ahsa2, Rnf111, Golga4, Supt20, Kctd5, Stxbp1,
Ccar1, Tmem106b, Ccnt2, Tnfrsf26, Npc2, Tspan3, Epb41l5, Bfar, Septin6, Pdcd6, Spidr, Dcaf1, Ugt2a3, Abca1, Paf1, Ubap2l, Rchy1, Clock, Plcl1, Hook3, Elf1, Ncapd3, Casp8, Thnsl2, Qsox1,
Amigo2, Igfbp2, Slc29a3, Mdh1, Epb41, Josd2, Map2k4, Cadm2, Btaf1, Lclat1, Dusp10, Zpr1, Cdkal1, Sdf2, H2ac25, Tnfsf8, Gmfb, Ncor1, Ralgapa1, Herc1, Etfb, Dnajb6, Cideb, Capza2, Ndufb9,
Csnk2a2, Inpp5a, Kyat1, Lrrfip1, Pde2a, Ngly1, Elovl2, Cpt2, Pnrc1, Cggbp1, Oasl2, Usp24, Mr1, Tex10, Tgfbi, Btbd7, Steep1, Gatm, Ubac2, Ap2a1, Lnpep, Slc19a2, Ift80, Rab35, Il7r,
Map2k3, Zbtb46, Ccdc136, Pah, Angptl2, Lims2, Rarres2, Rc3h1, Kdm2a, BC005561, Map1lc3b, Tmem68, Mpst, Slk, Uspl1, Hddc2, Fndc3b, Snap29, Kmt2c, Ifit2, Aldh3a2, Ppp2r5e, Antxr2, Pds5a, Usp5,
Glg1, Mcat, Zcchc7, Sdf4, Rpain, Cd163, Arfrp1, Lrrn3, Lcmt1, Sec14l1, Agpat5, Abcd3, Hsd17b6, Ahcyl1, Kdm5c, Sc5d, Fbxl16, Ube2b, Slc25a51, Cnot8, Ogfod2, Cdh1, Atad2b, Samd9l, Cnr1,
Cyfip1, Anks1, Ncstn, Enc1, Selp, Dicer1, Zfp236, Nmnat1, Slfn5, Pdss2, B230219D22Rik, Ptprb, Lsg1, Ttc39b, Mttp, Creb3l3, Zfyve16, H13, 5031439G07Rik, Actr8, Nsmce1, Acaa2, Top2b, Acnat1, Cpsf2,
Slc37a2, Nfatc2, Hspbp1, Timm10b, Paics, Npepps, Polr3e, Camkk2, Mdm2, Arap1, Bag3, Pik3ap1, Trim33, Scaf1, Usp19, Clec2i, Ipo4, Exoc2, Raly, Ppp2r2c, Kif24, Afg2a, Slain2, Gnaq, Irgm1,
Ubn1, Tmx1, Gcc2, Ddhd1, Anapc2, Cep95, Fchsd2, Klf3, Pfkm, Lpin2, Strn, Lifr, Fam120b, Srsf11, Ppp6c, Sh3bp5, Slc11a2, Slc25a25, Chmp4b, Mtmr2, Specc1, Rab33b, Tmem131, Il2ra, Idh1,
Micu2, Wdr76, Letm1, Hipk2, Appbp2, Srd5a1, Gm20425, Hnrnpab, Yipf6, Tmbim6, Frat1, Nup205, Yars1, Entpd5, Eaf1, Rnf14, Ubqln1, Tle5, Phactr2, Pvr, Mfsd1, Sema5a, Vav2, Ddx6, Tgm2,
Yeats2, Vsir, Tle1, Hgs, Fhip2b, Pbld2, Lrrtm2, Trib2, Trub1, B4galt6, Exoc4, Gk5, Rbm12b2, Srsf9, Ddc, Adipor2, Fam114a2, Riok2, Bnip1, Setd2, Acap2, Nme7, Cyld, Sepsecs, Tmed9,
Abhd10, Gars1, Adam10, Chmp2a, Rbak, Smndc1, Crnkl1, Rnf13, Rassf4, Eif1a, Retreg1, Rgs12, Eif6, Ppp5c, Sephs1, Klc1, Herpud1, Sgpl1, Rtn4, Vdac1, Rcc2, Igfbp1, Ei24, Epn1, N4bp2,
Acsl4, Stt3b, Scn2a, Srpk2, Ccdc88b, Rac1, 2310061I04Rik, Map3k13, Ewsr1, Plp2, Atp5pf, Arl5a, Arid4a, Rtcb, Ccs, Slc25a47, Tbccd1, Ipo5, Sla2, Sort1, Dbr1, Septin1, Asb8, Tmx3, Nfkb2,
Sik1, Baiap2, Alkbh4, Mdn1, Kpna1, Nid1, Ndufv1, BC035044, Ctdsp2, Ubl7, Gbp8, Tmem214, Otulinl, Samtor, Bace1, Dcaf5, Pgap6, Irf8, Itpr1, H2-Ob, Eloc, Rrp1, Cic, Necap2, Hspd1,
Eif2b1, Rmnd5a, Cd47, Tubgcp5, Etf1, Iars2, Tasor2, Aqp4, Dpp8, Ncoa6, Grem2, Las1l, Ywhae, Pex12, Amer1, Mboat7, Irs1, Ywhah, Aplp2, Hdgfl3, Lrrc8a, Psmb9, Stradb, Unc80, Psmg1,
Dcbld1, Cul4b, Ezr, Pltp, Als2, Cct3, Nceh1, Zbtb21, Actr6, Rufy2, Zfta, Rab11a, Clcf1, Suox, Lcp1, Selenoi, Maf, Lig3, Rela, Wdr89, Wasf2, Zfp275, Ganc, Frg1, Peak1,
Hectd4, Cox5b-ps, Spcs1, Msantd4, Sbno1, H2-T24, Cad, Apoa5, Slc6a6, Slc12a6, Gfod1, Taok2, Unc119b, Slc25a16, Sp1, Nasp, Pam, Ccdc6, Mapre1, Sema7a, Brd8, Ubash3a, Ptrh2, Git2, Ndufaf4,
Rps6ka3, Gpr18, Inpp5d, Anp32b, Kansl1, Bcl11b, Msn, Syne3, Pde4dip, Skil, Irf4, Ube3a, Wee1, Fxr2, Actn1, Bcl6, Dpysl2, Dennd4c, Smc6, Bloc1s6, Pcgf1, Bank1, Ddx1, Ube2q2, Cmtm4,
Ccdc14, Dnaja4, Nfe2l1, Tap1, Taok1, Rab10, Scaf11, Tgfa, Grk2, Mphosph8, B4galt5, Ube2e3, Dock1, Sec24d, Paip2, Inppl1, Plec, Dbt, Trappc9, Pfkp, Pcbd2, Map3k11, Trnt1, Ythdf3, Map3k20

microRNA: mmu-miR-21a-5p
